Organism: Homo sapiens
Source: Enrichr library CellMarker Augmented 2021
Set type: marker genes of a cell type
Resource: http://biocc.hrbmu.edu.cn/CellMarker/

Genes (99):
IL2RB TRAC LSP1 PRF1 GPR174 LAPTM5 CD244 S1PR4 CYTH4 NKG7 ARHGAP30 ITGAL NCF1B ITGB7 CD79B TBX21 SP140 NCR3 SIT1 CD52 CYTIP TRBC1 PLEK BTLA TRAF3IP3
CD53 ARHGAP25 ALOX5AP DOK2 PYHIN1 NCF4 TIPE2 IL12RB1 GVINP1 CCR7 MYO1G GPR132 NCF1 IRF4 RASAL3 CCL4 PSTPIP1 ACAP1 CXorf65 IL10RA CD37 EVI2B NCKAP1L LY9 HCLS1
PIK3R5 TRAT1 PTPN7 SLAMF7 CD69 BIN2 HCST JAML ARHGAP9 SLAMF1 RHOH WAS ICOS PTPRCAP SASH3 CLECL1 LTB CCR5 GPR65 IKZF1 P2RY10 TAGAP GBP5 IL16 GIMAP5
SELL CD48 LCP2 STAP1 CEACAM21 MS4A1 MEI1 CD3E IL2RG LTA GMFG TNFSF8 CD2 SAMSN1 PARVG IL2RA CXCR3 NCF1C TBC1D10C SNX20 GPR183 PTPRC CD300A SLAMF6

Gene set: Thymocyte:Undefined
